# Quinelorane

Organism: Homo sapiens
Source: DSigDB
Evidence: ChEMBL activity

Targets (1):
- EHMT2 (euchromatic histone lysine methyltransferase 2): Potency 10621.3 nM
